Organism: Xenopus laevis
Source: Alliance of Genome Resources disease annotations
Evidence codes: IEA electronic annotation

Associated genes (2):
- large1.L (LARGE xylosyl- and glucuronyltransferase 1 L homeolog): implicated via orthology, IEA based on LARGE1 (Hsa)
- large1.S (LARGE xylosyl- and glucuronyltransferase 1 S homeolog): implicated via orthology, IEA based on LARGE1 (Hsa)

Disease: muscular dystrophy-dystroglycanopathy type B6
A congenital muscular dystrophy characterized by autosomal recessive inheritance of muscular dystrophy with mental retardation and structural brain abnormalities that has material basis in homozygous or compound heterozygous mutation in the LARGE gene on chromosome 22q12.
Identifier: DOID:0110637
Synonyms: congenital muscular dystrophy-dystroglycanopathy with impaired intellectual development, type B6; congenital muscular dystrophy-dystroglycanopathy with mental retardation, type B6; congenital muscular dystrophy, LARGE-related; congenital muscular dystrophy, type 1D; MDC1D; MDDGB6
Parent terms: is a autosomal recessive disease; is a muscular dystrophy-dystroglycanopathy type B; is a intellectual disability
